YIPF3 (Homo sapiens): relations recorded in curated interaction databases

YIPF3 interacts with ACKR2 (BioGRID) [PMID 33961781]; ADCY6 (IntAct/BioGRID) [PMID 28514442, 33961781]; ADGRE5 (IntAct/BioGRID) [PMID 28514442, 33961781]; ADGRL3 (BioGRID) [PMID 33961781]; AGPAT3 (IntAct/BioGRID) [PMID 28514442, 33961781]; ALG10 (IntAct/BioGRID) [PMID 28514442, 33961781]; ALG8 (IntAct/BioGRID) [PMID 28514442]; ANXA13 (BioGRID) [PMID 33961781]; APLNR (BioGRID) [PMID 33961781]; APOB (IntAct/BioGRID) [PMID 28514442, 33961781]; ATP13A3 (IntAct/BioGRID) [PMID 28514442, 33961781]; ATP8B2 (IntAct/BioGRID) [PMID 28514442, 33961781]; ATP9A (IntAct/BioGRID) [PMID 28514442, 33961781]; AVPR2 (BioGRID) [PMID 33961781]; B3GAT1 (BioGRID) [PMID 34079125]; B4GALT7 (BioGRID) [PMID 33961781]; BRI3BP (IntAct/BioGRID) [PMID 28514442, 33961781]; BSCL2 (BioGRID) [PMID 33961781]; C12orf57 (BioGRID) [PMID 33961781]; C3AR1 (IntAct/BioGRID) [PMID 28514442, 33961781]; C5AR1 (BioGRID) [PMID 33961781]; CANX (BioGRID) [PMID 21757827]; CAV1 (IntAct/BioGRID) [PMID 28514442, 33961781]; CAV2 (BioGRID) [PMID 33961781]; CAV3 (IntAct/BioGRID) [PMID 28514442, 33961781].
YIPF3 interacts with CCR6 (BioGRID) [PMID 33961781]; CD63 (BioGRID) [PMID 33961781]; CDS1 (IntAct/BioGRID) [PMID 28514442, 33961781]; CDS2 (BioGRID) [PMID 33961781]; CHRM3 (IntAct/BioGRID) [PMID 28298427]; CHRM4 (IntAct/BioGRID) [PMID 28298427]; CMKLR1 (BioGRID) [PMID 33961781]; CMTM5 (BioGRID) [PMID 33961781]; CPT1A (BioGRID) [PMID 31536960]; CXCR4 (BioGRID) [PMID 33961781]; DRD2 (IntAct/BioGRID) [PMID 28298427]; EI24 (BioGRID) [PMID 33961781]; ELOVL5 (BioGRID) [PMID 34079125]; ENDOD1 (IntAct/BioGRID) [PMID 28514442, 33961781]; ERGIC2 (IntAct/BioGRID) [PMID 28514442, 33961781]; ERGIC3 (IntAct/BioGRID) [PMID 26186194, 28514442, 33961781]; F2RL1 (BioGRID) [PMID 33961781]; FAM8A1 (IntAct/BioGRID) [PMID 28514442, 33961781]; FFAR1 (BioGRID) [PMID 33961781]; FPR2 (BioGRID) [PMID 33961781]; FZD10 (IntAct/BioGRID) [PMID 28514442, 33961781]; GINM1 (BioGRID) [PMID 26186194]; GJD3 (BioGRID) [PMID 34079125]; GOLGA2 (BioGRID) [PMID 21757827]; GOLGA5 (IntAct/BioGRID) [PMID 28514442, 33961781].
YIPF3 interacts with GORASP1 (BioGRID) [PMID 21757827]; GPAA1 (IntAct/BioGRID) [PMID 28514442, 33961781]; GPM6A (IntAct/BioGRID) [PMID 26186194, 28514442]; GPR141 (BioGRID) [PMID 33961781]; GPR173 (BioGRID) [PMID 33961781]; GPR182 (BioGRID) [PMID 33961781]; GPR35 (BioGRID) [PMID 33961781]; GPR45 (BioGRID) [PMID 33961781]; GPR52 (BioGRID) [PMID 26186194, 33961781]; GPR89A (IntAct/BioGRID) [PMID 28514442, 33961781]; GPR89B (BioGRID) [PMID 28514442, 33961781]; HNF4A (BIND) [PMID 14988562]; HOXA1 (IntAct/BioGRID) [PMID 32296183]; HRH1 (IntAct/BioGRID) [PMID 28298427]; HSD3B7 (BioGRID) [PMID 34079125]; INCA1 (IntAct/BioGRID) [PMID 32296183]; KCNK1 (BioGRID) [PMID 33961781]; KIR2DL4 (BioGRID) [PMID 33961781]; KRTAP1-3 (IntAct/BioGRID) [PMID 32296183]; KRTAP10-3 (BioGRID) [PMID 25416956]; KRTAP10-8 (IntAct/BioGRID) [PMID 25416956]; KRTAP10-9 (IntAct/BioGRID) [PMID 32296183]; KRTAP11-1 (IntAct/BioGRID) [PMID 32296183]; KRTAP12-2 (IntAct/BioGRID) [PMID 32296183]; KRTAP3-2 (IntAct/BioGRID) [PMID 25416956, 31515488, 32296183].
YIPF3 interacts with KRTAP5-9 (IntAct/BioGRID) [PMID 25416956]; KRTAP9-4 (IntAct/BioGRID) [PMID 25416956]; KRTAP9-8 (IntAct/BioGRID) [PMID 32296183]; KTN1 (IntAct/BioGRID) [PMID 28514442, 33961781]; LMAN1 (BioGRID) [PMID 21757827]; LMBR1 (IntAct/BioGRID) [PMID 28514442]; LMBR1L (BioGRID) [PMID 31073040]; LPAR2 (BioGRID) [PMID 33961781]; MALL (BioGRID) [PMID 33961781]; MAP1LC3B (BioGRID) [PMID 31006538]; MC4R (IntAct/BioGRID) [PMID 28298427]; MCM3 (IntAct/BioGRID) [PMID 28514442, 33961781]; MFSD11 (BioGRID) [PMID 33961781]; MFSD5 (IntAct/BioGRID) [PMID 28514442, 33961781]; MFSD8 (IntAct/BioGRID) [PMID 28514442, 33961781]; MGAT4B (IntAct/BioGRID) [PMID 28514442, 33961781]; MT-ND4 (IntAct/BioGRID) [PMID 28514442, 33961781]; MT-ND5 (IntAct/BioGRID) [PMID 28514442, 33961781]; NDUFA12 (IntAct/BioGRID) [PMID 28514442, 33961781]; NDUFB3 (IntAct/BioGRID) [PMID 28514442, 33961781]; NDUFB5 (IntAct/BioGRID) [PMID 28514442, 33961781]; NDUFB6 (IntAct/BioGRID) [PMID 28514442, 33961781]; NDUFB8 (IntAct/BioGRID) [PMID 28514442, 33961781]; NDUFB9 (BioGRID) [PMID 33961781]; NDUFC2 (IntAct/BioGRID) [PMID 28514442].
YIPF3 interacts with NDUFS4 (IntAct/BioGRID) [PMID 28514442, 33961781]; NDUFV3 (IntAct/BioGRID) [PMID 28514442, 33961781]; NIPA2 (IntAct/BioGRID) [PMID 28514442, 33961781]; NIPAL1 (BioGRID) [PMID 33961781]; NOTCH2NLA (IntAct/BioGRID) [PMID 25416956, 31515488]; OPRM1 (IntAct/BioGRID) [PMID 28298427]; OXTR (IntAct/BioGRID) [PMID 28298427]; P2RY1 (BioGRID) [PMID 33961781]; P2RY12 (IntAct/BioGRID) [PMID 26186194, 28514442, 33961781]; P2RY8 (BioGRID) [PMID 33961781]; PCNX3 (IntAct/BioGRID) [PMID 28514442, 33961781]; PHB1 (IntAct/BioGRID) [PMID 28514442]; PIEZO1 (IntAct/BioGRID) [PMID 28514442, 33961781]; PIGN (IntAct/BioGRID) [PMID 28514442, 33961781]; PIGU (IntAct/BioGRID) [PMID 28514442]; PIGW (IntAct/BioGRID) [PMID 28514442, 33961781]; PIK3CA (IntAct) [PMID 34591642]; PLEKHA4 (BioGRID) [PMID 31091453]; PLSCR1 (IntAct/BioGRID/HPRD) [PMID 16189514]; PRXL2A (IntAct/BioGRID) [PMID 28514442, 33961781]; PTAFR (BioGRID) [PMID 33961781]; PTRH2 (IntAct/BioGRID) [PMID 28514442]; RAB2A (BioGRID) [PMID 34079125]; RAB5C (BioGRID) [PMID 34079125]; RAB7A (BioGRID) [PMID 34432599].
YIPF3 interacts with REEP4 (IntAct/BioGRID) [PMID 28514442, 33961781]; RETREG2 (IntAct/BioGRID) [PMID 28514442, 33961781]; RHBDD1 (BioGRID) [PMID 33961781]; RNF4 (BioGRID) [PMID 29180619]; S1PR1 (BioGRID) [PMID 33961781]; S1PR4 (BioGRID) [PMID 33961781]; SC5D (IntAct/BioGRID) [PMID 28514442, 33961781]; SCN4A (BioGRID) [PMID 33961781]; SEC63 (IntAct/BioGRID) [PMID 28514442, 33961781]; SGPP1 (IntAct/BioGRID) [PMID 28514442, 33961781]; SIDT2 (IntAct/BioGRID) [PMID 28514442, 33961781]; SIGMAR1 (BioGRID) [PMID 33961781]; SLC19A2 (IntAct/BioGRID) [PMID 28514442, 33961781]; SLC1A1 (BioGRID) [PMID 33961781]; SLC22A4 (BioGRID) [PMID 33961781]; SLC22A5 (IntAct/BioGRID) [PMID 28514442, 33961781]; SLC35B2 (IntAct/BioGRID) [PMID 28514442, 33961781]; SLC35F5 (IntAct/BioGRID) [PMID 28514442, 33961781]; SLC43A1 (IntAct/BioGRID) [PMID 28514442, 33961781]; SLC43A2 (IntAct/BioGRID) [PMID 28514442, 33961781]; SLC5A4 (BioGRID) [PMID 33961781]; SLC5A5 (IntAct/BioGRID) [PMID 28514442]; SLC5A6 (BioGRID) [PMID 33961781]; SLC6A5 (BioGRID) [PMID 33961781]; SLC6A8 (IntAct/BioGRID) [PMID 28514442, 33961781].
YIPF3 interacts with SLC7A14 (BioGRID) [PMID 33961781]; SLC7A2 (IntAct/BioGRID) [PMID 28514442, 33961781]; SLC9A6 (IntAct/BioGRID) [PMID 28514442]; SMPDL3B (BioGRID) [PMID 33961781]; SOAT1 (IntAct/BioGRID) [PMID 28514442]; SPPL2B (BioGRID) [PMID 33961781]; SPPL3 (IntAct/BioGRID) [PMID 28514442, 33961781]; STOM (BioGRID) [PMID 33961781]; SURF4 (IntAct/BioGRID) [PMID 28514442, 33961781]; SYCE3 (IntAct/BioGRID) [PMID 28514442, 33961781]; SYNGR1 (IntAct/BioGRID) [PMID 28514442, 33961781]; SYNGR2 (BioGRID) [PMID 33961781]; SYVN1 (IntAct/BioGRID) [PMID 28514442, 33961781]; TACR1 (IntAct/BioGRID) [PMID 28514442, 33961781]; TLCD4 (IntAct/BioGRID) [PMID 28514442, 33961781]; TMEM120A (IntAct/BioGRID) [PMID 28514442, 33961781]; TMEM120B (IntAct/BioGRID) [PMID 28514442, 33961781]; TMEM161B (IntAct/BioGRID) [PMID 28514442, 33961781]; TMEM223 (IntAct/BioGRID) [PMID 28514442]; TMEM245 (IntAct/BioGRID) [PMID 28514442, 33961781]; TMEM259 (IntAct/BioGRID) [PMID 28514442, 33961781]; TMEM43 (IntAct/BioGRID) [PMID 28514442, 33961781]; TMEM63B (IntAct/BioGRID) [PMID 28514442, 33961781]; TMEM63C (BioGRID) [PMID 33961781]; TP53I11 (IntAct/BioGRID) [PMID 28514442].
YIPF3 interacts with TRIM42 (IntAct/BioGRID) [PMID 32296183]; TRIM67 (BioGRID) [PMID 36215168]; UNC93B1 (IntAct/BioGRID) [PMID 21903422, 28514442, 33961781]; VIPR1 (IntAct/BioGRID) [PMID 28514442, 33961781]; VIPR2 (IntAct/BioGRID) [PMID 28514442, 33961781]; WFS1 (IntAct/BioGRID) [PMID 28514442, 33961781]; YIPF4 (IntAct/BioGRID/HPRD) [PMID 16189514, 21757827, 25416956, 28514442, 32296183]; ZRANB1 (BioGRID) [PMID 35944360].